Organism: Mus musculus
Source: miEAA, GO Annotations indirect mature

microRNAs (29):
- mmu-miR-1192
- mmu-miR-124-3p
- mmu-miR-142a-5p
- mmu-miR-146a-5p
- mmu-miR-17-5p
- mmu-miR-1970
- mmu-miR-26a-5p
- mmu-miR-329-3p
- mmu-miR-335-3p
- mmu-miR-340-5p
- mmu-miR-362-3p
- mmu-miR-466d-5p
- mmu-miR-466f-3p
- mmu-miR-466i-3p
- mmu-miR-466i-5p
- mmu-miR-466k
- mmu-miR-466l-5p
- mmu-miR-466q
- mmu-miR-467f
- mmu-miR-495-3p
- mmu-miR-599
- mmu-miR-668-3p
- mmu-miR-669c-3p
- mmu-miR-694
- mmu-miR-743a-3p
- mmu-miR-743b-3p
- mmu-miR-7a-5p
- mmu-miR-7b-5p
- mmu-miR-8114

microRNA set: negative regulation of synapse assembly (GO:0051964)
